MP_EARLY_SEXUAL_MATURATION
Mus musculus, MSigDB 2026.2.Mm, Mammalian Phenotype Ontology

pubertal changes occur at an earlier than normal age

Exact source: MP:0003378

Members (10):
- Cyp7b1 (cytochrome P450, family 7, subfamily b, polypeptide 1)
- Lhcgr (luteinizing hormone/choriogonadotropin receptor)
- Hoxa5 (homeobox A5)
- Chst8 (carbohydrate sulfotransferase 8)
- Mkrn3 (makorin, ring finger protein, 3)
- Fshr (follicle stimulating hormone receptor)
- Nr0b2 (nuclear receptor subfamily 0, group B, member 2)
- Slc14a1 (solute carrier family 14 (urea transporter), member 1)
- Mir505 (microRNA 505)
- Taf4b (TATA-box binding protein associated factor 4b)
